Set: 1-Nitro-5-hydroxy-6-glutathionyl-5,6-dihydronaphthalene
Species: Homo sapiens
Database: Harmonizome dataset HMDB Metabolites of Enzymes
Description: A peptide that has formula C20H24N4O9S. (Chemical Entities of Biological Interest Ontology, CHEBI_34101)
Link: http://www.hmdb.ca/metabolites/HMDB60327
Set type: metabolite
Association: protein-metabolite associations by manual literature curation
Measurement: association by literature curation

Genes (19):
GSTA1 GSTA2 GSTA3 GSTA4 GSTA5 GSTK1 GSTM1 GSTM2 GSTM3 GSTM4 GSTM5 GSTO1 GSTO2 GSTP1 GSTT1 GSTT2B MGST1 MGST2 MGST3
